Organism: Mus musculus
Source: miEAA, miRTarBase mature

microRNAs (1):
- mmu-miR-425-5p

microRNA set: Atp5a1
